microRNA set: ERBB3
Species: Homo sapiens
Database: miEAA, NPInter mature

microRNAs (51):
- hsa-miR-1227-3p
- hsa-miR-124-3p
- hsa-miR-125a-3p
- hsa-miR-125b-1-3p
- hsa-miR-1285-3p
- hsa-miR-130b-3p
- hsa-miR-16-2-3p
- hsa-miR-1909-3p
- hsa-miR-195-3p
- hsa-miR-205-3p
- hsa-miR-2110
- hsa-miR-2117
- hsa-miR-22-3p
- hsa-miR-27a-3p
- hsa-miR-3065-3p
- hsa-miR-31-3p
- hsa-miR-3116
- hsa-miR-3125
- hsa-miR-3153
- hsa-miR-3160-3p
- hsa-miR-3162-5p
- hsa-miR-3182
- hsa-miR-3183
- hsa-miR-3185
- hsa-miR-3189-3p
- hsa-miR-3199
- hsa-miR-3201
- hsa-miR-3202
- hsa-miR-326
- hsa-miR-330-3p
- hsa-miR-335-3p
- hsa-miR-33b-3p
- hsa-miR-4278
- hsa-miR-4293
- hsa-miR-4319
- hsa-miR-4324
- hsa-miR-500a-3p
- hsa-miR-506-3p
- hsa-miR-511-5p
- hsa-miR-512-3p
- hsa-miR-515-3p
- hsa-miR-519e-3p
- hsa-miR-550a-5p
- hsa-miR-571
- hsa-miR-596
- hsa-miR-612
- hsa-miR-665
- hsa-miR-670-3p
- hsa-miR-6835-3p
- hsa-miR-802
- hsa-miR-92b-3p
